# NFATC1 (nuclear factor of activated T cells 1)

Organism: Homo sapiens
Source: ChEA3 tissue library, adipose
Content: genes co-expressed with the factor in samples of this tissue

Co-expressed genes (300):
MAP3K14, ETS2, ARID5A, KDM6B, RFX2, TRIB1, RP11-486B10.4, TLNRD1, SEMA4A, NOTCH1, NFATC2, MPRIP, SAMD4A, JUND, C2CD4B, RALGDS, NFKBID, TLE3, CDC42EP2, SOX17, TNXB, MIDN, UBE2CP3, C11orf96, SOCS3,
SPSB1, SKI, LRP1, SBNO2, MICAL3, PTPRS, ADAMTS4, ELL, SPATA31G1, PDCD1, TEDC1, BRD1, RP11-392A14.9, TAMALIN, DOT1L, SELE, USP36, FGFR1, DLC1, RP11-391L3.5, ARHGAP45, SLC12A7, SETD1A, SEMA6B, KIFC3,
TNS1, UPP1, STAB1, ADAMTS9, AHNAK, PTP4A3, HSPG2, JUNB, RP11-16E23.4, CMIP, STK40, TRAPPC9, DAB2IP, KIF26A, LMNA, PHF2, CSRNP1, KLC1, RP11-86K22.1, ECE1, PHYKPL, BAHCC1, CEMIP2, ITPKB, RP11-320P11.1,
IQSEC1, TPPP, AMOTL2, RP5-916O11.3, CTD-2036J7.1, RPL3P6, GPR132, KLF2, TRIM47, TSC22D2, NOS3, FOSL2, RTEL1-TNFRSF6B, DCHS1, SPTBN1, AKNA, RASIP1, SLC52A3, KLF4, GAS7, TLN1, RALGAPA2, RPL12P31, RAPGEF1, RP11-274J7.3,
STARD8, CORO7, CYTH1, EHMT1, PHLDB1, PCDH1, CDC42EP4, FOSB, EMP1, PRRC2B, PNRC1, PER2, DTX2, LRP5, MAP3K11, SETD1B, PPRC1, INF2, RP11-47A17.2, RFX1, TRIM8, IL4R, GPRC5A, TVP23CP2, NBEAL2,
SH3TC1, PLK3, ZNF276, CDH19, SF1, PLIN4, VWF, SFSWAP, DIDO1, RARA, PTPRF, RPS20P22, RHBDF2, MAP3K8, NDRG1, EVA1C, ARHGAP31, IL6R, TMEM14EP, REXO1, DOC2B, TTC7A, VPS37B, NOD1, MARK2P8,
TNS2, PPP1R15A, DYSF, MAFK, SIK1, BEST2, SYNE3, CDC42BPB, PALM, SLC25A25, ASXL1, MYH14, SEMA4C, RGPD5, SZT2, MRTFA, CASKIN2, MAST4, ACSM6, LONRF3, AL136097.1, EHD4, PIM3, LTBP4, PITPNM2,
SEC16A, SCARF1, RP11-293A21.2, LYL1, MYO1C, MLXIP, CD93, FBXW4P1, ITGB4, PPP1R26P1, ZBTB7A, AC096921.2, PEBP1P3, CHD1, SMG1P3, MCL1, RXRA, PRKD2, PRR12, SMAD3, RAI1, SMG1P1, ZFP36, UBR4, IGHV3-6,
KLF6, PIK3C2B, MUM1, TINAGL1, MROH5, ID1, ARHGAP27, LETM2, PACS2, THBD, RHOB, KANK3, ARHGAP4, ERF, GPR4, RREB1, FES, CCL2, WWC3, ZNF460, PLXNA4, NRXN1, NOTCH3, CCDC88B, PIM1,
RPS26P21, TNRC18, SPNS2, DUSP8, SORCS1, MED15, CCDC88C, AC005105.2, HECTD4, CTIF, CYSLTR2, ZBTB46, RP11-117N2.2, KMT2D, RNF113B, RP11-514P8.6, MAML1, ANO2, RPS16P5, PHRF1, CSNK1D, ADGB, NLRP3, AC109486.1, TRRAP,
HIC1, RP11-631M6.3, EXOC3L2, PPP1R15B, RP11-2C24.9, CRTC1, BCAM, AC073410.1, JAG2, DNHD1, PDLIM3, ASPNAT, VPS13D, PPP1R13B, KLHL29, NR4A3, NDUFA3P2, SPRY1, TNK2, TFEB, TYMP, LIPE, KMT2B, EGFL7, RP11-453N18.1,
RP11-629O1.3, DENND1A, RBPMS, CREBBP, ADAMTS1, TRAK1, EPHB4, EP400, AC136616.2, C11orf91, SDHAP2, MMRN2, GSE1, RPS20P15, PHLPP1, RELL1, GIGYF1, WDFY4, PKD1P6, VWA1, ZMIZ1, PTPRE, GDPD5, PLEKHM1, WWP2
